Organism: Homo sapiens
Source: Probes & Drugs

Targets (4):
- OPRM1 (opioid receptor mu 1): biochemical pActivity 6.34; cellular pActivity 6.94
- OPRD1 (opioid receptor delta 1): biochemical pActivity 7.62; cellular pActivity 7.13
- CCKBR (cholecystokinin B receptor): cellular pActivity 5.0
- CCKAR (cholecystokinin A receptor): cellular pActivity 4.45

Compound: PD185776
